synapse pruning
Sus scrofa, Gene Ontology annotations

A cellular process that results in the controlled breakdown of synapse. After it starts the process is continuous until the synapse has disappeared.

Identifier: GO:0098883
Synonyms: synapse clearance; synapse disassembly; synapse elimination; synapse removal
Parent terms: is a synapse organization; is a cell junction disassembly
Child terms with annotated genes: complement-mediated synapse pruning (3); excitatory synapse pruning (1)
Aspect: biological process
Evidence codes: IEA electronic annotation; ISS sequence or structural similarity

Genes annotated directly (1):
- CASP3 (caspase 3): involved in, IEA; ISS

Genes annotated directly: involved in, IEA (5):
- C1QC (complement C1q C chain)
- CX3CR1 (C-X3-C motif chemokine receptor 1)
- XKR8 (XK related 8)
- C1QA (complement C1q A chain)
- EPHA4 (EPH receptor A4)

Further genes annotated to more specific terms (2):
C3, TREM2
